# 4 iron, 4 sulfur cluster binding

Organism: Macaca mulatta
Source: Gene Ontology annotations
Aspect: molecular function
Evidence codes: IBA biological aspect of ancestor; IEA electronic annotation

Binding to a 4 iron, 4 sulfur (4Fe-4S) cluster; this cluster consists of four iron atoms, with the inorganic sulfur atoms found between the irons and acting as bridging ligands.

Genes annotated directly (3):
- IREB2 (iron responsive element binding protein 2): enables, IBA
- ISCA2 (iron-sulfur cluster assembly 2): enables, IBA
- ACO2 (aconitase 2): enables, IEA; IBA

Genes annotated directly: enables, IEA (19):
- CDK5RAP1 (CDK5 regulatory subunit associated protein 1)
- RTEL1 (regulator of telomere elongation helicase 1)
- MOCS1 (molybdenum cofactor synthesis 1)
- EXO5 (exonuclease 5)
- NDUFS8 (NADH:ubiquinone oxidoreductase core subunit S8)
- LOC703026 (S-adenosyl-L-methionine-dependent tRNA 4-demethylwyosine synthase TYW1)
- CDKAL1 (CDK5 regulatory subunit associated protein 1 like 1)
- ETFDH (electron transfer flavoprotein dehydrogenase)
- METTL17 (methyltransferase like 17)
- NTHL1 (nth like DNA glycosylase 1)
- NUBP2 (NUBP iron-sulfur cluster assembly factor 2, cytosolic)
- LIAS (lipoic acid synthetase)
- NDUFV1 (NADH:ubiquinone oxidoreductase core subunit V1)
- PRIM2 (DNA primase subunit 2)
- NDUFS7 (NADH:ubiquinone oxidoreductase core subunit S7)
- NUBP1 (NUBP iron-sulfur cluster assembly factor 1, cytosolic)
- MUTYH (mutY DNA glycosylase)
- POLR3F (RNA polymerase III subunit F)
- ELP3 (elongator acetyltransferase complex subunit 3)

Genes annotated directly: enables, IBA; IEA (5):
- ACO1 (aconitase 1)
- NFU1 (NFU1 iron-sulfur cluster scaffold)
- NUBPL (NUBP iron-sulfur cluster assembly factor, mitochondrial)
- RSAD1 (radical S-adenosyl methionine domain containing 1)
- RSAD2 (radical S-adenosyl methionine domain containing 2)

Identifier: GO:0051539
Synonyms: 4 Fe 4 S cluster binding; 4 iron, 4 sulphur cluster binding; 4Fe-4S cluster binding; iron-sulfur cluster 4Fe-4S binding; iron-sulphur cluster 4Fe-4S binding; tetrairon tetrasulfide cluster binding
Parent terms: is a iron-sulfur cluster binding
